GO term: transcription-coupled nucleotide-excision repair
Species: Macaca mulatta
Database: Gene Ontology annotations
Description: The nucleotide-excision repair process that carries out preferential repair of DNA lesions on the actively transcribed strand of the DNA duplex. In addition, the transcription-coupled nucleotide-excision repair pathway is required for the recognition and repair of a small subset of lesions that are not recognized by the global genome nucleotide excision repair pathway.
Identifier: GO:0006283
Synonyms: TC-NER; transcription-coupled NER; transcription-coupled repair
Parent terms: is a nucleotide-excision repair
Aspect: biological process
Evidence codes: IBA biological aspect of ancestor; IEA electronic annotation

Genes annotated directly (4):
- POLR2I (RNA polymerase II subunit I): involved in, IBA
- ERCC8 (ERCC excision repair 8, CSA ubiquitin ligase complex subunit): involved in, IEA; IBA
- UVSSA (UV stimulated scaffold protein A): involved in, IBA; IEA
- ERCC6 (ERCC excision repair 6, chromatin remodeling factor): involved in, IBA; IEA

Genes annotated directly: involved in, IEA (7):
ELOF1 RBX1 USP7 WHR1 ERCC2 XAB2 ERCC3
